proton-transporting two-sector ATPase complex, catalytic domain
Macaca mulatta, Gene Ontology annotations

A protein complex that forms part of a proton-transporting two-sector ATPase complex and catalyzes ATP hydrolysis or synthesis. The catalytic domain (F1, V1, or A1) comprises a hexameric catalytic core and a central stalk, and is peripherally associated with the membrane when the two-sector ATPase is assembled.

Identifier: GO:0033178
Parent terms: is a membrane protein complex; part of proton-transporting two-sector ATPase complex
Child terms with annotated genes: proton-transporting V-type ATPase, V1 domain (14)
Aspect: cellular component
Evidence codes: IEA electronic annotation

Genes annotated directly (2):
- ATP6V1E2 (ATPase H+ transporting V1 subunit E2): part of, IEA
- ATP6V1E1 (ATPase H+ transporting V1 subunit E1): part of, IEA

Further genes annotated to more specific terms (12):
ATP6V1A, ATP6V1B1, ATP6V1B2, ATP6V1C1, ATP6V1C2, ATP6V1F, ATP6V1G1, ATP6V1G2, ATP6V1G3, ATP6V1H, F7E5P0, LOC107000847
